Organism: Homo sapiens
Source: Harmonizome dataset ESCAPE Omics Signatures of Genes and Proteins for Stem Cells
Set type: PubMedID
Association: gene-PubMedID associations by PubMedID of publication reporting gene signature
Measurement: association by data aggregation

Positive association (219):
ABCA13, ABO, ACP4, ACTA1, ADIPOQ, ADM2, AFAP1L2, AIRN, AKAP3, ALOX12, ANAPC2, ANKK1, ANKS1B, AOC3, ARMH1, B3GAT2, BAALC, BMP10, C11orf87, C1QTNF2, CASP12, CCDC190, CCPG1, CD53, CD79A,
CDH11, CDHR5, CHAD, CHDH, CHIT1, CIITA, CLIC3, CMBL, COLGALT2, COX6A2, CSTA, CUBN, CXCL10, CXCL13, CXCL5, CYP1B1, CYP4F12, DAAM2, DDN, DKK1, DLEU7, DYRK4, ELF4, EPHX3, EQTN,
ERC2, ESM1, FAM181A, FAM209B, FBLN7, FCMR, FGA, FGF20, FLG2, FLRT1, FOXA2, FOXF2, FREM3, FUT9, FXYD2, FXYD5, GATA6, GCNT3, GGT5, GIMAP1, GLYAT, GPR139, GPR17, GPR21, GPR62,
GPR85, GRID2, GRM5, GUCA2A, GVINP1, HAND2, HBE1, HELT, HKDC1, HMX3, HOXA9, HOXC10, HSD17B3, HSPB7, HTR3A, IFNG, IGSF23, IL17RB, IL24, IRAG1, IRF2, ITGB8, JAML, JAZF1, JRKL,
KCNG1, KCTD8, KLB, KLHL24, KLHL29, KRT23, KRT79, LDLRAD4, LGI1, LINGO4, LMO7, LMX1A, LRFN2, LRP5, LRRC31, LRRK1, LRRN3, LTC4S, LY86, MAGEH1, MANSC4, MAP2, MCC, MCMDC2, MECOM,
MKRN2OS, MNDA, MS4A2, MS4A5, MT4, MUSTN1, MYADML2, MYL7, MYOT, NEURL3, NFE2L3, NHERF4, NLRP4, NME2, NMRK2, NMU, NOSTRIN, NPR3, NXPH1, OR10A5, OR1N1, OR2A5, OR4Q3, OR51I2, OTOR,
PCDHB12, PDZD7, PLEKHS1, PPFIA2, PPP1R42, PPP3R2, PRM2, PROKR1, PRRX1, PRTN3, PTCHD1, PTEN, RGS20, RGS3, RNASEL, RNF151, RNF180, RPE65, RPRM, RTL5, SAA2, SCEL, SCG5, SCGN, SCN3A,
SGCA, SGCG, SH3KBP1, SHBG, SLC22A4, SLC8A1, SLCO1A2, SMIM1, SNORD15A, SPEG, SPI1, SRGN, ST6GALNAC5, STON1, SULT1C2, SVOPL, TAAR8, TAC1, TAS1R2, TEAD1, TFEC, THEMIS, TINAGL1, TMEM132D, TMEM35A,
TNFRSF11B, TNMD, TRIM29, TRPM3, TRPM6, TTYH2, UBA7, UBE2L6, UBE2U, UPK3A, UROC1, WFIKKN2, WNT3A, XIST, XKR4, YPEL4, ZFAND5, ZFPM2, ZNF518A

Negative association (174):
ABCA3, ABCB11, ABCB5, ADGRG4, AGXT, ALOX15, ALOX15B, ALX1, ANKRD42, ANXA10, AP1S2, ART4, ATOH7, CADPS2, CCDC3, CCER1, CCL19, CDH12, CDK5R2, CHADL, CLDN20, CLDN23, CNTN5, COL5A2, COLEC11,
COMP, CPLX2, CREB3L3, CRYAA, CYLC2, DIDO1, DLX1, DMGDH, DNAJB8, DOCK2, DRC1, DRD4, DTD1, DUOX2, EFCAB8, EPHB1, ERV3-1, EYA2, FABP4, FAM221B, FEV, FLT4, FNBP4, FOLR2, FSTL5,
GABRA1, GDPD2, GJD2, GNGT1, GRB14, GUCY1B1, GUCY2D, HAPLN1, HGD, HOXC9, HRK, HSPA8, HTR1F, IL36B, INSL5, IQCF3, ITGA11, ITIH3, KCNA6, KCNH6, KCNMB2, KCNQ1, KCNT1, KIAA1143, KLHL41,
KRT27, KRT34, KRTAP4-4, LSAMP, MAJIN, MDH1B, MGAT5B, MGLL, MICAL2, MOCS2, MPP4, MUC5AC, MUCL3, MYCBP2, MYCBPAP, MYH11, MYO3A, MYOC, MYOM1, MYOZ3, MYPN, NAP1L5, NEBL, NEUROG2, NPVF,
NR1I3, NTRK1, ODAD4, OR10H3, OR2AG2, OR56B1, OR6N2, OR8B8, PARD3, PCDH8, PCDHB5, PECAM1, PLA2G4C, PLEKHN1, PLXNC1, PRRG1, PTGIR, PTPRU, PTX3, PYCARD, RAB9B, RFPL4B, RGS7, RIC3, RIMBP2,
RPSA, RTF1, RTN4RL2, RTP3, SACK1B, SBK3, SDK1, SERPINB10, SLC19A3, SLC1A2, SLC6A16, SLC8A2, SLCO6A1, SORBS3, SPACA1, SPATA25, SPOCK3, SPRR2G, SPZ1, STK32A, STPG3, STXBP5L, STYXL1, TATDN2, TBX18,
TCP10L3, TERB1, TESMIN, TGFB3, TLX1, TRIM3, TRIM43, TRIM43B, TRIM55, TRIM68, TTLL9, TULP1, UBE2DNL, UGT1A5, UOX, USP17L5, USP9Y, UTS2, VWDE, ZDHHC19, ZDHHC22, ZNF583, ZNF691, ZNRF4

Set: mRNA_TUBA1A_19796622
Study: PMID:19796622
